Disease: musculoskeletal system disease
Species: Rattus norvegicus
Database: Alliance of Genome Resources disease annotations
Description: A disease of anatomical entity that occurs in the muscular and/or skeletal system.
Identifier: DOID:17
Synonyms: musculoskeletal disease; musculoskeletal diseases; orthopedic disorder; orthopedic disorders
Parent terms: is a disease of anatomical entity
Child terms with annotated genes: autoimmune disease of musculoskeletal system (579); musculoskeletal system cancer (398); muscular disease (796); bone disease (1500); cartilage disease (261); neuromuscular disease (1056); connective tissue disease (1942); Jaw Diseases (133); Foot Deformities (47); Musculoskeletal Abnormalities (757); Hand Deformities (64)
Further genes annotated only to more specific terms: 2860
Evidence codes: IEA electronic annotation; IEP expression pattern; IMP mutant phenotype

Associated genes (19):
- Apc (APC regulator of WNT signaling pathway): implicated, IMP (Apc<Pirc>) PMID:17360473; IMP PMID:17360473
- Bmp4 (bone morphogenetic protein 4): marker, IEP PMID:17661743
- Bmpr1b (bone morphogenetic protein receptor type 1B): implicated via orthology, IEA based on BMPR1B (Hsa)
- Col27a1 (collagen type XXVII alpha 1 chain): implicated via orthology, IEA based on COL27A1 (Hsa)
- Hoxa13 (homeo box A13): implicated via orthology, IEA based on HOXA13 (Hsa)
- Hs2st1 (heparan sulfate 2-O-sulfotransferase 1): implicated via orthology, IEA based on HS2ST1 (Hsa)
- Irf6 (interferon regulatory factor 6): implicated via orthology, IEA based on IRF6 (Hsa)
- Msx2 (msh homeobox 2): implicated via orthology, IEA based on MSX2 (Hsa)
- Myf5 (myogenic factor 5): implicated via orthology, IEA based on hlh-1 (Cel)
- Myf6 (myogenic factor 6): implicated via orthology, IEA based on hlh-1 (Cel)
- Myod1 (myogenic differentiation 1): implicated via orthology, IEA based on hlh-1 (Cel)
- Myog (myogenin): implicated via orthology, IEA based on hlh-1 (Cel)
- Plau (plasminogen activator, urokinase): marker via orthology, IEA based on PLAU (Hsa)
- Por (cytochrome p450 oxidoreductase): implicated via orthology, IEA based on POR (Hsa)
- Suz12 (SUZ12 polycomb repressive complex 2 subunit): implicated via orthology, IEA based on SUZ12 (Hsa)
- Tbxt (T-box transcription factor T): implicated via orthology, IEA based on TBXT (Hsa)
- Tp63 (tumor protein p63): implicated via orthology, IEA based on TP63 (Hsa)
- Trpm3 (transient receptor potential cation channel, subfamily M, member 3): implicated via orthology, IEA based on TRPM3 (Hsa)
- Wipi2 (WD repeat domain, phosphoinositide interacting 2): implicated via orthology, IEA based on WIPI2 (Hsa)
